# thyrotropin-releasing hormone receptor binding

Organism: Macaca mulatta
Source: Gene Ontology annotations
Aspect: molecular function
Evidence codes: IBA biological aspect of ancestor; IEA electronic annotation

Binding to a receptor for thyrotropin-releasing hormone, a tripeptide hormone that is produced by the hypothalamus and stimulates the release of thyroid-stimulating hormone (TSH) and prolactin by the anterior pituitary.

Genes annotated directly (3):
- PSMC5 (proteasome 26S subunit, ATPase 5): enables, IEA
- GPHA2 (glycoprotein hormone subunit alpha 2): enables, IEA; IBA
- GPHB5 (glycoprotein hormone subunit beta 5): enables, IEA

Identifier: GO:0031531
Synonyms: thyrotropin releasing hormone receptor binding
Parent terms: is a G protein-coupled receptor binding; is a peptide hormone receptor binding
